Organism: Homo sapiens
Source: Harmonizome dataset GO Biological Process Annotations 2025
Set type: biological process
Association: gene-biological process associations from curated gene annotations
Measurement: association by literature curation

Genes (8):
HYAL2 HYAL4 SPAM1 FGF13 TGFB1 CEMIP HYAL3 CD44

Gene set: hyaluronan catabolic process
The chemical reactions and pathways resulting in the breakdown of hyaluronan, the naturally occurring anionic form of hyaluronic acid, any member of a group of glycosaminoglycans, the repeat units of which consist of beta-1,4 linked D-glucuronyl-beta-(1,3)-N-acetyl-D-glucosamine. (Gene Ontology, GO_0030214)
Link: http://amigo.geneontology.org/amigo/term/GO:0030214
